sdc-3 (Zinc finger protein sdc-3)
Caenorhabditis elegans, ChIP-Atlas target genes

Method: ChIP-seq peaks within 1 kb of the transcription start site, averaged over public experiments; at most 1,000 genes are listed

Genes ranked by mean peak score (1000):
fbxb-58, ins-39, T27A8.7, F55G7.1, C26H9A.3, C55C3.8, Y62H9A.9, T24D8.6, Y62E10A.3, Y80D4G.2, frm-5.2, Y57G11C.8, F39E9.14, sdc-2, Y51B9A.5, R11.4, K08D8.6, K08D8.1, clec-9, T04G9.6, trf-2, Y8A9A.2, ZK1053.2, C11G6.2, nhr-255,
C04A11.5, srh-246, F52D2.7, jmjd-3.3, sre-47, Y62H9A.7, fbxa-75, F54B11.9, F54B11.8, C53C11.4, tasp-1, rnf-113, K01G5.10, F55G7.5, serp-1.1, egl-17, C09G1.2, Y57G11C.1130, K07E3.2, T04C10.3, M02F4.2, spcs-3, K12H4.5, K12H4.3, clc-23,
trap-2, ile-2, T13C5.6, C14F11.7, Y41E3.13, ZK1248.17, H41C03.3, F55C5.17, sec-15, C28G1.2, F20B6.9, rpl-3, dpy-23, egg-5, col-181, Y47H10A.4, clec-223, sor-3, frm-7, K12H4.6, epn-1, Y71A12B.12, Y1A5A.1, C36E8.6, rpl-35,
fbxa-190, F56C3.7, sym-3, F56C3.1, Y23H5B.3, Y61B8B.3, atx-2, ecps-1, pck-2, col-185, F17E5.2, sms-2, meg-4, cdc-48.1, adm-2, vps-39, F13C5.2, pab-2, his-68, his-67, alg-5, klp-6, zfp-3, ceh-39, T26C11.9,
arr-1, puf-9, atat-2, set-21, rpl-7A, nfya-1, lsd-1, T13G4.4, ugt-24, C49A9.6, F09C8.2, bet-2, unc-58, nas-10, asp-19, hsp-60, Y22D7AL.10, B0284.3, ins-13, ears-2, uncp-18, F42F12.14, elk-2, mom-1, lev-9,
twf-2, ZC13.1, F42F12.11, unc-82, snx-17, cnnm-2, R04E5.9, vha-12, fbxa-221, mlcd-1, unc-85, F10D7.5, plrg-1, F44E5.4, rpl-11.2, F31B12.3, rps-28, Y41D4B.4, mec-6, F46H5.2, ftt-2, C04A2.15, srv-21, rgs-8.2, C17H11.4,
nhr-48, F09E5.8, mdt-1.2, W02D3.4, W02D3.13, rpl-15, K11H12.8, K11H12.1, irld-1, F44E7.4, ets-5, C27C12.4, C27C12.1, rpl-18A, Y17G9B.5, str-52, srbc-20, spe-48, spgt-1, cebp-1, his-65, his-57, his-47, W05H9.4, cyc-2.1,
set-25, kin-29, sdc-1, Y105C5A.10, rnf-121, C16C10.4, eel-1, F28C10.3, apa-2, fld-1, dnj-29, ndua-2, his-66, his-58, sucl-1, spc-1, fbxl-4, pkhm-2, npp-18, C18B12.4, T02E1.2, xol-1, tba-2, C47B2.2, atf-6,
rgs-8.1, C03F11.4, epg-7, K05C4.7, C14A11.9, ucr-2.1, nmat-1, swsn-3, rfc-4, eef-1A.1, cyp-31A2, C01C4.3, bra-1, lgl-1, Y53F4B.9, Y53F4B.11, nhr-1, spd-5, npp-6, K08F11.1, fbxl-2, attf-5, cku-80, rpl-12, lin-54,
Y81B9A.2, T07F12.2, eelo-2, C29F7.3, ife-2, iff-2, F54C9.14, lmp-1, mgrn-1, lin-15B, eor-2, set-20, F16B12.6, C06A1.6, F12D9.2, gfi-3, M163.8, ZK816.3, sdz-19, wshc-2, cye-1, M163.11, pix-1, his-48, F18H3.1,
nmad-1, hach-1, mpc-1, K07C5.3, K07C5.13, nrde-2, npp-8, mog-4, atad-3, C25A11.2, fbxa-90, efl-1, Y62H9A.16, Y62H9A.13, srd-44, snx-1, F02C12.3, dhs-25, D1005.4, D1005.10, rps-19, hsr-9, C04C11.25, C16H3.3, taf-3,
vang-1, mrps-28, glit-1, dnj-14, ska-3, rps-12, mans-3, pbs-5, F28H6.7, sre-1, B0495.9, tre-1, dad-1, F23A7.1, rps-24, rsd-3, his-62, his-61, Y48G10A.2, F55A11.6, hsp-3, C15H9.5, age-1, sec-61.G, F32D8.7,
F32D8.13, tos-1, ZC506.1, dhhc-9, F14F7.5, F39G3.3, coel-1, C46F11.4, asb-2, unc-115, immt-1, C29F7.2, tba-1, cox-5B, klp-13, tag-340, nlp-4, nhl-2, F59C6.18, cox-5A, mbk-1, T26C11.4, vps-51, lin-35, syd-2,
F23D12.10, C14B9.3, sas-5, piit-1, F13C5.1, sao-1, algn-13, R10D12.13, madd-3, C52G5.2, try-3, best-9, pfk-1.1, czw-1, F20D12.12, eef-1A.2, ccdc-47, rps-3A, ifet-1, snf-7, sym-4, F21H12.3, T24B8.3, unc-84, nhr-141,
W09C5.12, Y39E4B.6, C36E6.2, vig-1, pdl-1, snrp-40.1, F08G12.3, ife-4, hsp-1, supr-1, dnj-28, usp-4, F59C12.4, C16B8.3, prx-1, srz-32, uggt-1, his-32, his-31, spat-3, myrf-2, rpa-2, trap-3, sec-61.B, gly-13,
B0416.7, rab-7, mex-1, W03C9.5, aex-3, selt-1.1, C18B2.4, klp-18, cogc-2, pqn-51, K11D12.14, gcy-33, cpr-9, pdi-6, smg-2, haf-6, rab-6.2, nra-3, stau-1, sec-22, shc-3, mca-3, set-16, drr-2, ajm-1,
K08E7.8, mtm-5, Y34B4A.7, gob-1, krr-1, gei-6, pgp-14, M01F1.9, nhr-32, cox-6B, nduc-2, Y71H2AM.20, rbc-1, prp-19, emb-1, K10D2.5, C09B9.7, aps-2, C02B8.6, sedl-1, clec-196, C05D9.7, F57G12.1, rab-14, nipi-3,
nurf-1, ubr-4, ssb-1, spcs-2, rab-19, mrg-1, Y62E10A.23, Y62E10A.20, rtfo-1, K09G1.1, C24H10.2, his-24, wrt-5, pcn-1, chst-1, C41C4.9, srbc-3, his-37, C50F4.6, Y39B6A.43, C04F12.7, Y105C5A.1272, Y105C5A.1268, ceh-93, R04A9.9,
Y20F4.4, mtss-1, mig-22, T07A9.14, tra-3, dld-1, nspg-9, rga-8, hst-6, K08B5.1, rps-15A, polh-1, memb-1, F54B11.5, col-85, srsx-6, cfim-2, wrt-6, grk-1, F19C6.2, srd-43, dnj-7, rps-16, mut-15, fib-1,
uba-5, clec-53, sec-3, spn-4, spe-39, srt-28, C24B9.3, ints-8, top-2, npp-3, arf-6, Y116A8C.9, smvt-1, F13H8.2, bag-1, wip-1, larp-1, K09F5.6, C53B7.6, ser-2, C03A3.2, his-6, his-5, apm-3, fbxc-44,
C16A11.2, cpf-2, hxk-2, cdk-9, Y43F4A.4, F59A6.11, C36B7.6, swsn-7, tbc-11, pifk-1B, math-33, fubl-3, erfa-3, R148.3, C04A11.2, sax-1, tmem-24, R11G1.2, pfn-2, sir-2.2, rund-1, dhhc-1, T22B2.3, M03E7.2, his-60,
his-59, C33A11.2, sre-23, clec-47, his-50, his-49, his-28, his-27, C02F12.8, mdl-1, hpk-1, fmo-2, Y59A8B.24, sav-1, oac-12, rps-20, ekl-4, srxa-9, lsy-2, pot-3, tbx-32, ZK380.6, sek-4, jkk-1, M163.1,
lem-3, K07A1.17, M02D8.3, C52B9.4, sec-16A.2, F46H5.4, bltp-3B, vha-15, hst-2, dyn-1, tub-2, Y71G12A.5, R07E5.11, hsp-16.49, hsp-16.11, F40B5.2, cls-2, R107.5, C41G7.15, W01D2.3, sto-4, F54D5.5, lgc-26, drap-1, Y75B12B.11,
K06C4.1, F07B7.8, F48F7.6, snx-13, snr-1, his-18, his-17, frpr-13, ucr-2.2, fbxa-141, C25F6.1, spe-15, ttc-39B, C32D5.14, hel-1, C26D10.4, vps-45, pqn-15, R155.3, C04F12.12, gst-27, gst-26, suca-1, eif-3.C, cyp-14A4,
tsp-9, taf-11.1, tag-294, mboa-7, git-1, cept-2, T26C11.2, wdr-83, twk-21, cyn-8, sel-12, cct-8, Y55F3AR.2, Y54G11A.2, C11E4.8, F40F4.7, npl-4.1, T26A8.4, pdtf-1, fbxa-32, T27A3.8, C33G3.6, zipt-7.2, aak-2, unc-112,
teg-1, mcm-10, snr-4, H40L08.1, F09B12.5, his-4, his-3, mrck-1, egas-1, D2096.7, W04G3.5, zip-6, F40E3.3, T14G11.1, cgh-1, cmtr-1, C07H6.9, Y18D10A.4, mpk-2, R12A1.3, Y55F3BR.6, C53H9.4, aat-3, phf-34, srv-7,
rpn-7, F49C12.9, sup-35, Y48A6C.4, W07G1.1, rocf-1, pqn-71, F35A5.8, exos-3, npl-4.2, eif-3.L, ZK1321.4, Y110A2AL.9, Y110A2AL.3, Y110A2AL.2, mrpl-39, gly-7, F37F2.2, smcl-1, ivns-1, rnp-6, rde-10, W09G10.9, cdk-7, eef-1G,
ctf-4, glr-6, let-526, hsp-90, C47E8.4, C47E8.11, gsa-1, nfm-1, anmt-2, rpl-22, ify-1, R04E5.7, hil-7, atf-4, arrd-24, T04C10.11, miz-1, arp-1, akt-2, daf-3, mrpl-15, F16B12.1, srx-115, F47G3.3, twk-48,
tim-1, Y75B8A.23, erd-2.1, ttc-7, lsy-13, gtsf-1, ddp-1, jtr-1, Y77E11A.7, his-54, his-53, his-52, his-51, his-22, his-21, his-20, his-19, twk-10, lipl-4, eif-3.E, eif-3.B, B0511.17, haf-9, rme-4, K04C1.2,
F34H10.5, Y48G8AR.8, Y59E1A.4, tbg-1, rpac-19, F53H4.6, T10B5.3, C31E10.6, C31E10.5, sdha-1, rbg-1, plp-2, sri-5, rsr-1, ash-2, nosr-1, F55B11.4, set-6, Y87G2A.18, Y87G2A.1, kola-3, nucb-1, nhr-41, B0272.3, F35H12.1,
csb-1, F53H4.4, pqn-39, F47G3.4, pqn-87, T23C6.4, utx-1, Y22D7AL.6, srg-16, pgap-1, ima-1, dvc-1, pri-2, Y41D4A.6, Y41D4A.4, W02D9.2, C09B7.2, K08H2.2, ppm-1.A, his-44, his-43, his-16, his-15, his-12, his-11,
rbd-1, T23F6.3, F54D5.24, pvf-1, Y39A3CL.7, cdk-11.2, mig-38, F40F11.3, Y7A5A.6, Y7A5A.25, R07E4.5, R07E4.3, lin-9, chtl-1, cbp-1, R04A9.3, pph-5, crt-1, hsp-12.3, F38E11.9, rsl-24D1, K02C4.2, F53B3.5, rsp-2, rsp-1,
etfr-1, oga-1, cblc-1, ZK546.2, ZK546.19, rgs-6, K09E3.7, inx-3, dpy-22, F59D6.1, vav-1, twk-5, gem-1, btf-1, ZK622.4, egl-30, Y43F8B.2, trpp-9, F59E12.6, F59E12.15, nrde-3, mrps-35, K07E3.1, efl-2, F08G2.5,
seld-1, W05H7.1, F17H10.1, mma-1, F13D12.3, cnk-1, idhb-1, srdf-2.2, T04F8.2, lin-59, C37A5.7, pcrg-1, E04F6.6, tbc-1, flwr-1, cst-1, pek-1, mdt-26, ift-43, fut-3, C25F6.6, vha-8, C17H12.2, F26G1.15, F26G1.1,
pdhk-2, lin-66, rsp-6, C33H5.13, let-70, klc-1, atg-7, algn-7, mcm-3AP, clec-175, pdk-1, K01A12.3, swp-1, rpl-23, mdt-19, apb-1, F28H6.4, F19G12.3, ZK154.6, ZK154.5, lem-2, srxa-8, meg-3, Y40A1A.2, dhhc-14,
tag-267, tag-266, sws-1, mtm-3, T09B9.4, tba-7, T18D3.9, T18D3.1, cst-2, cct-7, T10B5.4, C24A8.6, vps-25, F40H6.5, clc-10, gcy-35, T04D3.5, aco-1, H42K12.3, chaf-2, Y71G12B.30, T04D3.8, atg-18, K02A6.3, unc-97,
snt-5, vps-32.1, icd-1, C56C10.7, Y53F4B.26, F13E6.1, rcat-1, thum-1, ran-3, hsp-16.1, C26D10.3, F08A8.8, Y71A12C.2, srg-30, M01G12.10, ZK470.2, C09E7.7, din-1, catp-1, W06H8.6, Y62F5A.12, gcc-1, pdi-2, sur-5, eat-16,
M04B2.7, F36A2.7, ttll-9, F09E10.6, mct-6, abcf-2, Y106G6E.8, T27E9.2, flp-23, sre-13, nfki-1, set-4, T22F3.2, C16C8.10, clec-122, ZC262.7, C49F5.6, lam-1, gly-12, W03F8.4, rpl-37A, lnp-1, bop-1, sap-140, unc-76,
Y4C6B.3, prmn-1, F43B10.1, F08B12.11, cyn-3, Y40A1A.3, sec-61.A, rps-18, Y50D4C.5, lin-36, F53C11.5, ekl-5, H35N09.2, H35N09.1, F58D5.5, F22D6.9, F22D6.8, sem-5, scd-1, rpl-5, col-38, ergi-3, pod-2, W09B6.4, C15H9.4,
him-17, lpr-3, Y53C12A.6, ipla-2, spig-12, F53A3.7, smu-1, hyl-2, rpn-3, hsp-110, clec-126, C14A11.2, cey-1, pak-2, Y53F4B.7, T09F3.2, R07E3.4, C45B11.9, C45B11.8, hrg-1, Y73F8A.13, Y73F8A.12, F48B9.8, mrp-5, nssp-50
